Organism: Homo sapiens
Source: miEAA, miRTarBase mature

microRNAs (3):
- hsa-miR-106b-5p
- hsa-miR-18a-3p
- hsa-miR-296-3p

microRNA set: ZNF777
